microRNA set: CCCCCGG
Species: Homo sapiens
Database: miEAA, miRBase Seed family mature

microRNAs (1):
hsa-miR-6840-5p
